Organism: Homo sapiens
Source: Harmonizome dataset Pathway Commons Protein-Protein Interactions
Set type: interacting protein
Association: protein-protein associations from low-throughput or high-throughput protein-protein interaction data
Measurement: association by data aggregation

Genes (15):
CTBP1 H3C15 TK1 APP SMARCA2 UBC GSK3B CSNK2B PLK1 H4C6 SMN2 H3C2 ANXA7 COQ9 CDKN1A

Set: ACTL6B
actin-like 6B. The protein encoded by this gene is a member of a family of actin-related proteins (ARPs) which share significant amino acid sequence identity to conventional actins. Both actins and ARPs have an actin fold, which is an ATP-binding cleft, as a common feature. The ARPs are involved in diverse cellular processes, including vesicular transport, spindle orientation, nuclear migration and chromatin remodeling. This gene encodes a subunit of the BAF (BRG1/brm-associated factor) complex in mammals, which is functionally related to SWI/SNF complex in S. cerevisiae and Drosophila; the latter is thought to facilitate transcriptional activation of specific genes by antagonizing chromatin-mediated transcriptional repression. This subunit may be involved in the regulation of genes by structural modulation of their chromatin, specifically in the brain. [provided by RefSeq, Jul 2008] (NCBI Entrez Gene Database, 51412)
Link: http://www.ncbi.nlm.nih.gov/gene/51412
